Gene list: amot
Organism: Homo sapiens
Source: Harmonizome dataset GeneRIF Biological Term Annotations
Set type: biological term
Association: gene-biological term associations from literature-supported statements describing functions of genes
Measurement: association by literature curation
angiomotin. This gene belongs to the motin family of angiostatin binding proteins characterized by conserved coiled-coil domains and C-terminal PDZ binding motifs. The encoded protein is expressed predominantly in endothelial cells of capillaries as well as larger vessels of the placenta where it may mediate the inhibitory effect of angiostatin on tube formation and the migration of endothelial cells toward growth factors during the formation of new blood vessels. Alternative splicing results in multiple transcript variants encoding different isoforms. [provided by RefSeq, Jul 2008] (NCBI Entrez Gene Database, 154796)

Genes (12):
AMOT, AMOTL1, AMOTL2, ARHGAP17, GFER, LATS1, LATS2, MAPK1, MAPK3, NEDD4L, WWTR1, YAP1
